Organism: Caenorhabditis elegans
Source: Gene Ontology annotations
Aspect: biological process
Evidence codes: IGI genetic interaction; IMP mutant phenotype

Genes annotated directly (1):
- lin-18 (Inactive tyrosine-protein kinase RYK): involved in, IGI with lin-17 PMID:15649465; IMP PMID:15649465

GO term: establishment of anatomical structure orientation
The process that determines the orientation of an anatomical structure with reference to an axis.
Identifier: GO:0048560
Parent terms: is a axis specification; part of anatomical structure morphogenesis
